PANCREATIC POLYPEPTIDE
Homo sapiens, DGIdb

Targets (4):
- NPFFR1 (neuropeptide FF receptor 1): agonist; GuideToPharmacology
- NPY4R (neuropeptide Y receptor Y4): agonist; GuideToPharmacology
- NPFFR2 (neuropeptide FF receptor 2): agonist; GuideToPharmacology
- NPY5R (neuropeptide Y receptor Y5): agonist; GuideToPharmacology
